Organism: Candida albicans SC5314
Source: Candida Genome Database phenotype annotations

Genes whose perturbation gives this phenotype (1):
- BMH1 (14-3-3 family protein): reduction of function, heterozygous diploid, classical genetics, cornmeal agar, mutant allele integrated at URA3 in bmh1 homozygous null background PMID:15549319

Phenotype: chlamydospore formation: increased
Formation of chlamydospores, which are large, asexual, one-celled spores with a thickened, refractile cell wall that are borne on the ends of suspensor cells attached to hyphae or pseudohyphae.
